Organism: Homo sapiens
Source: HGNC gene groups

Members (5):
ATP6V1B2, ATP5F1B, ATP5F1A, ATP6V1A, ATP6V1B1

Gene group: ATPase F1/V1 alpha/A and beta/B subunit family
The ATP synthase F1 domain and V-ATPase V1 domain alpha/A and beta/B subunits are encoded by homologous genes, shown together here.
Identifier: HGNC group 2053
